# fungal-type cell wall assembly

Organism: Saccharomyces cerevisiae S288C
Source: Gene Ontology annotations
Aspect: biological process
Evidence codes: IMP mutant phenotype

The aggregation, arrangement and bonding together of a set of components to form a fungal-type cell wall.

Genes annotated directly (1):
- SNF1 (AMP-activated serine/threonine-protein kinase catalytic subunit SNF1): involved in, IMP (part of cellular response to stress) PMID:24486034

Further genes annotated to more specific terms (51):
SPS22 RHO1 DTR1 FKS3 CHS5 CRR1 RRT12 SPO75 GSC2 QDR1 DON1 OSW2 CDA1 OSW7 YVH1 PFS1 SSP1 DIT1 GAS2 LDS2 IRC18 SPO73 GAS4 RRT8 LDS1
ADY3 DIT2 CDA2 SMK1 SWM1 QDR3 LOH1 SPO77 FKS1 SPS100 SSP2 MUM3 ACT1 SPS2 END3 AMA1 SHE10 VPS54 LDO16 RPS9A GIP1 CHS3 ARP2 SPS1 OSW1
TEP1

Identifier: GO:0071940
Parent terms: is a fungal-type cell wall organization; is a cell wall assembly; part of fungal-type cell wall biogenesis
Child terms with annotated genes: ascospore wall assembly (51)
